GO term: tRNA wobble base 5-methoxycarbonylmethyl-2-thiouridinylation
Species: Homo sapiens
Database: Gene Ontology annotations
Description: The process whereby a wobble base uridine residue in a tRNA is modified to 5-methoxycarbonylmethyl-2-thiouridine.
Identifier: GO:0002926
Synonyms: mcm5 modification; mcm5s2U34 biosynthesis; tRNA wobble base 5-methoxycarbonylmethyl-2-thiouridine biosynthesis
Parent terms: is a tRNA wobble uridine modification
Aspect: biological process
Evidence codes: IBA biological aspect of ancestor; ISS sequence or structural similarity; TAS traceable author statement

Genes annotated directly (3):
- ELP3 (elongator acetyltransferase complex subunit 3): involved in, TAS PMID:29332244; IBA
- DPH3 (diphthamide biosynthesis 3): involved in, ISS
- ELP1 (elongator acetyltransferase complex subunit 1): involved in, IBA
